GO term: L-alanine:oxo-acid transaminase activity
Species: Pseudomonas aeruginosa PAO1
Database: Gene Ontology annotations
Description: Catalysis of the reaction: L-alanine + a 2-oxocarboxylate = an L-alpha-amino acid + pyruvate.
Identifier: GO:0047635
Synonyms: alanine-oxo-acid aminotransferase activity
Parent terms: is a amino acid transaminase activity
Child terms with annotated genes: L-alanine:2-oxoglutarate transaminase activity (1)
Aspect: molecular function
Evidence codes: IEA electronic annotation

Genes annotated directly (1):
- aruH (arginine:pyruvate transaminase AruH): enables, IEA

Further genes annotated to more specific terms (1):
- PA2828 (aminotransferase)
